Organism: Pseudomonas aeruginosa PAO1
Source: Gene Ontology annotations
Aspect: biological process
Evidence codes: IBA biological aspect of ancestor; IEA electronic annotation

Genes annotated directly: involved in, IEA (5):
blc, algU, mutY, PA0935, PA1189

Genes annotated directly: involved in, IBA (13):
PA1285 PA4135 PA1653 ohrR PA3017 PA0253 PA5157 PA3341 PA0942 PA3458 PA5027 ospR PA1603

Further genes annotated to more specific terms (190):
PA5195, uvrB, PA5291, htpG, PA3019, PA0908, PA2371, dinB, PA2803, PA5148, ada, PA3938, PA4634, PA1940, PA0838, ahpC, PA0669, PA0907, fhp, algD, PA1865, PA3529, PA4400, PA0909, mutS,
azoR1, PA0310, fumC2, soxR, PA3468, sbcD, PA1510, PA0670, groEL, recA, alkA, polB, PA3539, PA1746, pfpI, lexA, dnaQ, PA5530, PA1204, acnA, phnX, pyoS5, mfd, PA0320, PA3890,
ahpF, PA3306, PA1068, PA1396, typA, PA4515, PA4282, PA5177, PA3446, lon, ruvB, PA2734, PA2327, rnt, xthA, cysD, PA2613, PA4010, treA, PA3140, PA1035, grx, nth, PA0329, ruvC,
PA3448, PA0127, mutL, PA3891, clpA, ssb, rpoH, clpB, PA1287, PA2840, katE, PA3888, PA4351, PA1766, PA2150, PA1372, PA0327, tpx, PA1662, PA0787, PA4495, uvrA, sodA, PA4392, PA0779,
PA5376, PA2826, PA0911, PA3889, PA1135, recJ, priA, azoR3, mutM, rnhB, PA0716, PA3313, dnaJ, PA0906, PA3596, uvrC, ligA, recO, PA2138, trxB1, PA4172, PA2328, uvrD, PA3933, PA0848,
ptrA, rep, ung, PA3936, PA4606, PA3403, relA, recF, recB, spoT, PA3008, recN, PA1193, PA3172, recD, recC, PA0011, PA4583, PA0910, PA3365, phr, bcp, PA1045, trxB2, osmC,
PA4336, ppx, PA2575, PA5094, katA, recR, PA2974, cysI, msrA, PA3616, sbcB, katB, ruvA, ohr, rimK, PA0591, PA0459, PA2580, polA, cysN, phoR, PA4359, PA2725, recG, sodB,
tag, PA2827, PA4171, PA0671, recQ, bphP, radA, ogt, PA0608, PA2033, crc, PA1405, wrbA, PA2844, PA1786

GO term: response to stress
Any process that results in a change in state or activity of a cell or an organism (in terms of movement, secretion, enzyme production, gene expression, etc.) as a result of a disturbance in organismal or cellular homeostasis, usually, but not necessarily, exogenous (e.g. temperature, humidity, ionizing radiation).
Identifier: GO:0006950
Parent terms: is a response to stimulus
Child terms with annotated genes: response to hypoxia (1); defense response (2); response to osmotic stress (15); response to oxidative stress (35); response to heat (16); response to cold (2); response to water deprivation (2); cellular response to stress (164); response to topologically incorrect protein (1); response to starvation (18); response to nitrosative stress (1); stress response to metal ion (2)
